Organism: Homo sapiens
Source: MSigDB 2026.2.Hs, WikiPathways

Members (13):
- PIK3C2A (phosphatidylinositol-4-phosphate 3-kinase catalytic subunit type 2 alpha)
- PIK3C2B (phosphatidylinositol-4-phosphate 3-kinase catalytic subunit type 2 beta)
- PIK3C2G (phosphatidylinositol-4-phosphate 3-kinase catalytic subunit type 2 gamma)
- PIK3CA (phosphatidylinositol-4,5-bisphosphate 3-kinase catalytic subunit alpha)
- PIK3CB (phosphatidylinositol-4,5-bisphosphate 3-kinase catalytic subunit beta)
- PIK3CD (phosphatidylinositol-4,5-bisphosphate 3-kinase catalytic subunit delta)
- PIK3CG (phosphatidylinositol-4,5-bisphosphate 3-kinase catalytic subunit gamma)
- PIK3R1 (phosphoinositide-3-kinase regulatory subunit 1)
- PIK3R2 (phosphoinositide-3-kinase regulatory subunit 2)
- PIK3R3 (phosphoinositide-3-kinase regulatory subunit 3)
- PIK3R4 (phosphoinositide-3-kinase regulatory subunit 4)
- PIK3R5 (phosphoinositide-3-kinase regulatory subunit 5)
- PIK3R6 (phosphoinositide-3-kinase regulatory subunit 6)

Set: WP_PHOSPHOINOSITIDE_3_KINASE_PI3K_FAMILY
Phosphoinositide 3 kinase PI3K family
Exact source: WP5472
